# Liver_Utispan10_50genes

Organism: Homo sapiens
Source: GeneSigDB
Tissue: Liver
Study organism: Human
Platform: affy_U133Plus2
Source paper: PMID 20096135, Table31

Table 3 Gene ontology of common down-regulated genes. Only genes in the top-five ranking of each group are shown.

Genes (48):
MME, LRP2, FOXF2, MFAP4, MDK, AC092037.1, GAS7, TWIST1, MECOM, GRIK2, SYNE2, FGF13, NOX4, RGCC, TLE4, LAMA1, COL12A1, CDC14A, IL24, SALL1, PCSK6, PSG9, LHX9, IL11, EFS,
TNFRSF6B, USP42, GPC4, NLGN4Y, EPHA5, RSPO3, PTPRD, ST6GALNAC5, MXRA5, BDKRB1, EGF, EPHA4, RB1, EDNRB, NR4A1, ACVR1B, ERBB3, FBN2, FGF7, COL4A3, BMP2, PRDX2, NRP2
